# Chediak-Higashi syndrome

Organism: Saccharomyces cerevisiae S288C
Source: Alliance of Genome Resources disease annotations
Evidence codes: IEA electronic annotation; IMP mutant phenotype; ISS sequence or structural similarity

A syndrome characterized by oculocutaneous albinism, immune deficiency, coagulation deficiency and neuropathy and that has material basis in homozygous or compound heterozygous mutation in the lysosomal trafficking regulator gene (LYST) on chromosome 1q42.

Associated genes (1):
- BPH1 (Bph1p): implicated via orthology, IEA based on LYST (Hsa), Lyst (Mmu), Lyst (Rno) | implicated, IMP PMID:35343566; IMP PMID:15296494; ISS based on LYST (Hsa) PMID:35343566; 1 more

Identifier: DOID:2935
Synonyms: Chediak - Steinbrinck anomaly; Chediak-Steinbrinck-Higashi syndrome; CHS; Chédiak-Higashi syndrome; neutropenia and hyperlymphocytosis with large granular lymphocytes; oculocutaneous albinism with leukocyte defect
Parent terms: is a autosomal recessive disease; is a phagocyte bactericidal dysfunction; is a Syndromic Oculocutaneous Albinism; is a Hereditary Autoinflammatory Diseases
